leukotriene A4 metabolic process
Rattus norvegicus, Gene Ontology annotations

The chemical reactions and pathways involving leukotriene A4.

Identifier: GO:1901751
Synonyms: leukotriene A4 metabolism
Parent terms: is a long-chain fatty acid metabolic process; is a leukotriene metabolic process; is a epoxide metabolic process; is a fatty acid derivative metabolic process
Child terms with annotated genes: leukotriene A4 biosynthetic process (1)
Aspect: biological process
Evidence codes: ISO sequence orthology; ISS sequence or structural similarity

Genes annotated directly (1):
- Alox12 (arachidonate 12-lipoxygenase, 12S type): involved in, ISS; ISO

Shown not to apply (1):
- Alox12 : involved in, ISO

Further genes annotated to more specific terms (1):
- Alox5 (arachidonate 5-lipoxygenase)
